Aminosalicylate Potassium
Homo sapiens, DSigDB

Evidence: approved drug, PubChem bioassay activity

Targets (2):
- PTGS2 (prostaglandin-endoperoxide synthase 2)
- PTGS1 (prostaglandin-endoperoxide synthase 1)
